# regulation of DNA-templated DNA replication initiation

Organism: Macaca mulatta
Source: Gene Ontology annotations
Aspect: biological process
Evidence codes: IBA biological aspect of ancestor; IEA electronic annotation

Any process that modulates the frequency, rate or extent of initiation of DNA-dependent DNA replication; the process in which DNA becomes competent to replicate. In eukaryotes, replication competence is established in early G1 and lost during the ensuing S phase.

Genes annotated directly (3):
- GMNC (geminin coiled-coil domain containing): involved in, IBA
- KAT7 (lysine acetyltransferase 7): involved in, IEA
- WRNIP1 (WRN helicase interacting protein 1): involved in, IEA

Genes annotated directly: involved in, IBA; IEA (4):
CDT1, GMNN, MCIDAS, TICRR

Further genes annotated to more specific terms (1):
CIZ1

Identifier: GO:0030174
Synonyms: DNA replication licencing; DNA replication licensing; regulation of DNA-dependent DNA replication initiation
Parent terms: is a regulation of DNA-templated DNA replication
Regulates: regulates DNA replication initiation
Child terms with annotated genes: negative regulation of DNA-templated DNA replication initiation (1); positive regulation of DNA-templated DNA replication initiation (1); regulation of mitotic DNA replication initiation (1)
